Organism: Candida albicans SC5314
Source: Gene Ontology annotations
Aspect: cellular component
Evidence codes: IBA biological aspect of ancestor; IEA electronic annotation

Genes annotated directly (2):
- CAALFM_C303100CA (uncharacterized protein): part of, IEA
- ADA2 (chromatin-binding transcription regulator): part of, IBA

Further genes annotated to more specific terms (14):
- TAF12
- TRA1 (histone acetyltransferase)
- TAF12L
- SPT3 (transcriptional regulator)
- TAF10
- CAALFM_C503830CA (chromatin modification protein)
- CAALFM_C307050WA (uncharacterized protein)
- NGG1 (histone acetyltransferase)
- CGA1
- CAALFM_C700450CA (uncharacterized protein)
- CAALFM_C602310WA (deubiquitination module subunit)
- SPT7 (SAGA histone acetyltransferase complex subunit)
- SPT20 (Spt20p)
- CAALFM_CR04450CA (chromatin modification protein)

GO term: SAGA-type complex
A histone acetyltransferase complex that acetylates nucleosomal histones H2B, H3, or H4 and is required for the expression of a subset of Pol II-transcribed genes. This complex includes the acetyltransferases GCN5/KAT2A or PCAF/KAT2B, several proteins of the ADA, SGF and SPT families, and several TBP-associate proteins (TAFs).
Identifier: GO:0070461
Synonyms: SAGA family complex
Parent terms: is a histone acetyltransferase complex
Child terms with annotated genes: SAGA complex (15); SLIK (SAGA-like) complex (2)
